Organism: Homo sapiens
Source: Probes & Drugs

Targets (11):
- CHRNB4 (cholinergic receptor nicotinic beta 4 subunit): cellular pActivity 5.27
- CHRM1 (cholinergic receptor muscarinic 1): biochemical pActivity 4.85
- CHRM5 (cholinergic receptor muscarinic 5): biochemical pActivity 5.28
- CHRNB2 (cholinergic receptor nicotinic beta 2 subunit): biochemical pActivity 5.87
- CHRM3 (cholinergic receptor muscarinic 3): biochemical pActivity 5.08
- CHRM4 (cholinergic receptor muscarinic 4): biochemical pActivity 5.52
- CHRNA4 (cholinergic receptor nicotinic alpha 4 subunit): biochemical pActivity 5.87
- KCNH2 (potassium voltage-gated channel subfamily H member 2): biochemical pActivity 4.4
- CHRNA3 (cholinergic receptor nicotinic alpha 3 subunit): cellular pActivity 5.27
- HTR3A (5-hydroxytryptamine receptor 3A): cellular pActivity 8.3
- CHRNA7 (cholinergic receptor nicotinic alpha 7 subunit): cellular pActivity 7.79

Compound: CP-810123
